Set: NCIH522
Species: Homo sapiens
Database: Harmonizome dataset CCLE Cell Line Gene CNV Profiles
Set type: cell line
Association: gene-cell line associations by copy number variation of gene across cell lines
Measurement: copy number variation by microarray

High copy number (1341):
SLC17A4 SLC17A1 SLC17A2 SLC17A3 TDP2 ALDH5A1 MIR548F2 KCTD20 ZSCAN16 ZKSCAN8 MAPK14 MAPK13 H3C12 PXT1 ZNF165 H2AC2P NRSN1 STK38 ETV7 BRPF3 CDKN1A GMNN KIAA0319 H2BC1 H2BC17
KAAG1 RIPOR2 OR2B2 OR2B6 H2AC17 H2AC1 SCGN C6orf62 SRSF3 ZSCAN12P1 MIR3925 BNIP5 CMAHP MRS2 RUNX2 PNPLA1 CARMIL1 AFF3 PPIL1 C6orf89 RAB44 CPNE5 PI16 MTCH1 CCDC167
CMTR1 FGD2 MDGA1 TBC1D22B PIM1 MIR4462 ACTR1B C2orf92 ZAP70 COX5B SNRNP200 CIAO1 TMEM127 STARD7-AS1 ITPRIPL1 MIR3127 CNNM4 ANKRD39 ANKRD23 CNNM3 LMAN2L SEMA4C NCAPH FER1L5 ARID5A
KANSL3 NEURL3 STARD7 LGSN FAM95A ANKRD20A8P TEKT4 LOC442028 ZNF514 ZNF2 MAL MRPS5 PROM2 ACOT13 DEK STMND1 BMP5 CAP2 KIF13A FAM8A1 RBM24 KDM1B TPMT NHLRC1 MIR548A2
ADRA2B ASTL DUSP2 GPLD1 RNF8 TSGA10 REV1 INPP4A C2orf15 LIPT1 MITD1 EIF5B MRPL30 CNGA3 MGAT4A UNC50 COA5 TXNDC9 LYG2 LYG1 FANCE TEAD3 LHFPL5 CLPS TULP1
CLPSL2 CD83 DEF6 LOC285847 NOL7 MIR5690 GFOD1 PPARD SLC26A8 LOC100130357 RANBP9 ARMC12 RNF182 TBC1D7 MCUR1 SRPK1 FKBP5 RPL10A ZNF76 CLPSL1 SIRT5 VWA3B TMEM217 TMEM182 SLC67A2
SLC9A2 IL18RAP MIR4772 IL33R IL18R1 SLC9A4 IL1R2 IL1R1 IL36R MAP4K4 FAM178B FAHD2B MIR99AHG GPAT2 FAHD2CP MIR548A1 PTP4A1 RNF144B PHF3 TRIM43 TRIM43B FAHD2A KCNIP3 MIR125B2 PHACTR1
SCUBE3 TMEM131 DTNBP1 CRACDL NUP153 MIR586 ATXN1 MCEE INO80B-WBP1 C2orf81 MOB1A HK2 WBP1 AUP1 STAMBP MTHFD2 DQX1 MOGS BOLA3-DT TTC31 LOXL3 TET3 POLE4 BOLA3 C2orf78
LBX2 PCGF1 WDR54 TLX2 M1AP CCDC142 DUSP11 MRPL53 ACTG2 TPRKB LBX2-AS1 INO80B RTKN DGUOK DOK1 SEMA4F HTRA2 EGR4 SUPT3H KHDRBS2 JARID2 NBAT1 PRL HDGFL1 ZFAND3
DNAJB4 GIPC2 TACR1 MBOAT1 ID4 CYP26B1 ANKRD36B BAHCC1 SLC4A5 DCTN1 DCTN1-AS1 MIR5000 RAB11FIP5 FBXO41 ALMS1 SMYD5 CCT7 NOTO PRADC1 NAT8 CALM1 AGMO DNAAF10 PNO1 LRRTM1
PDGFC FUBP1 NEXN MIGA1 EMX1 SPR BMP10 ARHGAP25 PROKR1 PADI3 NFU1 LOC100133920 SNORA36C GFPT1 CD24 SOX4 LOC1720 SNRNP27 DYSF ZNF638 NAT8B BTBD9 TGFA MXD1 ASPRV1
ANKRD53 CD207 OR7E91P TEX261 CLEC4F FIGLA ATP6V1B1 VAX2 PPP3R1 CNRIP1 PLEK ZC3H15 FAM171B ITGAV C1D FBXO48 ETAA1 REG1B MIR4264 LOC90784 REG3G USP33 CASC15 SFXN5 EVA1A
MPHOSPH10 PAIP2B REG1A GKN2 DNAH8 LOC644838 GLP1R LOC100131047 GLO1 DPY30 SPAST MIR3126 ANTXR1 CDKAL1 E2F3 PTCHD1-AS AAK1 GMCL1 CHMP3 MIR4779 MRPL35 SNORD94 KDM3A PTCD3 POLR1A
CD8A RNF103 CD8B ELMOD3 CAPG VAMP8 SH2D6 ZZZ3 SNAR-H FASN GMPR REG1CP REG3A LINC01549 FUNDC2P2 SUCLG1 DNAH6 LOC646626 BCL10 PCYOX1 SNRPG TIMCC TIA1 TRABD2A ADD2
COL11A1 KRTAP11-1 KRTAP20-4 KRTAP21-3 KRTAP21-2 KRTAP6-3 KRTAP20-1 KRTAP21-1 KRTAP22-1 KRTAP22-2 KRTAP6-2 KRTAP6-1 KRTAP20-3 KRTAP19-7 KRTAP20-2 KRTAP19-6 KRTAP8-1 KRTAP7-1 SLC35G3 ANXA4 DUSP14 TADA2A NLE1 RAD51D FNDC8
MAT2A LOC100630918 GGCX GKN1 TGOLN2 IMMT ST3GAL5 RETSAT LOC284950 VAMP5 TMEM150A C2orf68 RNF181 USP39 ATOH8 SFTPB GNLY WDR45B DCDC2 ALMS1P1 PCBP1 PCBP1-AS1 KCNK16 KCNK17 KCNK5
SAYSD1 UTS2R TEX19 CD7 SECTM1 CCL2 CCL7 CCL11 TMEFF2 TMEM132E APLF AK5 CTNNA2 TMSB10 GCFC2 C2orf42 RFFL RAD51L3-RFFL DAAM2 MOCS1 CCL8 CCL13 SLFN5 UNC45B SYNRG
SLFN12 SLFN13 KANSL1-AS1 ANAPC1P1 ZNF830 CCT6B NARF CYBC1 HEXD REEP1 FOXK2 ZNF750 FN3K FN3KRP RAB40B TBCD TMEM132E-DT LINC01816 KIF6 CCL1 SLFN11 LOC440040 KCMF1 KANSL1 LIG3
SLFN12L SLFN14 PEX12 SNORD7 TCF7L1 BCYRN1 OGFOD3 EXOC6B LINC00310 LOC339622 SPMIP9 EIF2AK3 FOXI3 THNSL2 CCDC57 PLEKHH3 CCR10 TUBG2 CNTD1 VPS25 WNK4 COA3 RAMP2-AS1 RAMP2 TUBG1
TUBD1 HCRT GHDC KCNH4 MRPS6 CTDP1 MIR4780 SMYD1 KRCC1 FABP1 HSPB9 KAT2A RAB5C NKIRAS2 HSD17B1 DHX58 TBC1D3H PSMC3IP COASY MLX CSNK1D SLC16A3 RPIA OLIG1 OLIG2
MIR4436A ANKRD36BP2 DNAJC7 CNP LOC340017 QTGAL CNTNAP1 NAGK CLIC6 SLC5A3 METRNL NBR2 SALL3 NAGLU BECN1 RND2 RUNDC1 VAT1 RPL27 OR51A4 IFI35 PTGES3L LINC00671 AOC2 AOC3
AOC4P G6PC1 AARSD1 PTGES3L-AARSD1 PSME3 NCAM2 GUSBP3 MIR5010 DHRS11 MRM1 PIGW ZNF385C GAS2L2 MMP28 PGBDF RASL10B AP2B1 RETREG3 CCL23 PCP4 MIR4645 EZH1 RPP40 PPP1R3G MIR3691
LYRM4 NFATC1 UBTF SLC4A1 ATP9B STAT5B GRIA2 STAT5A FOXQ1 TMUB2 ATXN7L3 HROB ASB16-AS1 MRPL19 ASB16 ECI2 PRP4K FAM217A FAM50B TEX56P ZNHIT3 KRT14 KRT9 ATP6V0A1 LYZL6
RDM1 CCL5 CCL16 TAF15 CCL14 CCL15 CCL15-CCL14 SLC66A2 MYO19 TXNL4A HSBP1L1 ODAD4 IGSF5 F13A1 NRN1 CCL18 GMDS-DT SERPINB1 LINC01600 FOXF2 LOC654342 CDYL SLC25A39 KRT13 LINC00974
CCL4 SLC35B3 HULC GLRB CCL3 KLHL10 KLHL11 DIP2A-IT1 KRT19 KRT15 LOC100506207 EIF1 FOXC1 ITGA2B GRN FAM171A2 G6PC3 TMEM101 NAGS LSM12 RBFA WRNIP1 SSR1 SNRNP48 DSP
HUNK CD300LG FAM215A HEATR9 TUBB2B TUBB2A LOC100507194 BPHL SERPINB9P1 SERPINB6 LINC01011 LHX1 SERPINB9 ACLY KRT17 KRT42P KRT16 HTATSF1P2 RIPK1 NQO2 KRTAP17-1 KRTAP16-1 CAVIN1 GPATCH8 STAT3
YBEY C21orf58 PCNT EYS RUNDC3A KRT32 KRT35 KRT38 LOC100505782 KRT36 KRT31 KRT37 ANO3 PXDC1 NT5C3B GAST PPY HAP1 PYY HDAC5 BMP6 MIR2117 MYLK4 GGNBP2 LOC285074
PSMG4 TXNDC5 SCARNA27 EEF1E1 SNORD92 BLOC1S5 EEF1E1-BLOC1S5 PIP5K1P1 RRP1 LOC284837 CSTB PDXK BLOC1S5-TXNDC5 KRT33A PRMT2 MTVR2 DGKE MIR3614 TRIM25 OR51A2 MCM3AP-AS1 LSS MCM3AP UMODL1-AS1 GJC1
HIGD1B TMEM14C TMEM14B MAK IRF4 FZD2 HEXIM1 HEXIM2 ICOSLG DNMT3L FKBP10 P3H4 JUP PFKL CFAP410 AIRE GRIK1 PARD6G-AS1 CCDC200 TMEM106A RREB1 ARL4D WNT3 RPRML MIR5089
WNT9B GOSR2 MPP2 LINC02914 LRRC37A SNORD53 PARD6G GCM2 SYCP2L LOC285768 SPATC1L FTCD KRT20 PWP2 GATD3 RRP1B KRTAP4-1 KRTAP4-3 KRTAP4-2 KRTAP4-5 KRTAP4-4 KRTAP4-6 KRTAP9-1 KRTAP4-12 TFAP2A
TFAP2A-AS1 KRTAP10-3 KRTAP10-2 KRTAP10-1 TSPEAR-AS2 KRTAP10-5 KRTAP10-4 KRTAP10-7 KRT33B KRTAP4-11 DBF4B C6orf52 CHGA GOLGA5 COIL LY86-AS1 MIR5689 LINC00518 C17orf67 LGMN HUS1B SEMA3C GFAP DNAAF19 C1QL1
LYSET MOAP1 KIF18B EFTUD2 ADNP2 ADAM11 MAP3K20-AS1 MAP3K20 ARHGAP27 LINC01106 ACBD4 DCAKD COL6A1 FMNL1 GCNT2 MPP3 MEOX1 C17orf78 SYNE3 ETV4 MRPL45P2 LINC02210 GLRX5 SCARNA13 SNHG10
MRPS23 NBR1 DHX8 RIOK1 CUEDC1 ITPK1-AS1 ARL17B LY86 KRTAP9-9 ARF2P KRT23 TRAPPC10 AGPAT3 LOC644172 KRT12 KRTAP9-4 KRTAP4-9 GON7 UBR7 SPPL2C DSCR10 SOST DUSP3 KRTAP10-8 KRTAP12-1
KRTAP12-2 KRTAP12-3 KRTAP12-4 KRTAP10-9 KRTAP10-11 KRTAP10-12 COX8C MYL4 TRPM2 LRRC3 LRRC3-DT BTBD7 CCDC43 GMDS KRTAP10-6 S100B TINAG MIR2909 AATF ANKFN1 TCL6 TCL1B TCL1A NOG CFAP97D1
KRT39 TUNAR KRTAP3-1 KRTAP3-2 KRTAP3-3 KRT40 KRTAP2-3 KRTAP1-3 KRTAP1-5 KRTAP1-1 KRTAP2-2 KRTAP2-1 SLC24A4 LINC01550 PAK1IP1 GGT8P NDUFB1 MEIOC CPSF2 VEZF1 SRSF1 PCBP3 ATXN3 MAP3K14 SPATA32
MAP3K14-AS1 AKAP1 NMT1 IMMP2L MAPT-IT1 MAPT-AS1 PRIMA1 LRRC37A4P DSCR4 GSC ANKRD20A11P RIN3 SLC22A23 EVL DEGS2 GSKIP ATG2B C14orf132 BDKRB2 BDKRB1 KRT10-AS1 KRT10 KRT28 ITPK1 COL6A2
LRRTM4 VRK1 DSCR8 RNF126P1 SCPEP1 DICER1 MIR3173 KRTAP2-4 PSG7 LPO MPO OR4D1 OR4D2 EPX MSX2P1 MKS1 DYNLL2 TSPOAP1 MIR142 MIR4736 SUPT4H1 ACACA EFCAB13 BEGAIN WDR25
SLC25A47 WARS1 SLC25A29 MIR345 YY1 LINC00523 DLK1 SNORD113-1 MEG8 SNORD113-2 MIR1185-2 MIR376A2 MIR376A1 MIR1193 MIR1197 MIR376C MIR376B MIR379 SNORD114-31 SNORD114-30 SNORD114-20 SNORD114-1 SNORD114-6 SNORD114-5 SNORD114-4
MIR494 MIR337 MIR136 MIR665 MIR889 MIR411 SNORD114-14 MIR539 MIR493 MIR495 MIR300 MIR381 MIR380 MIR323A MIR2392 MIR654 MIR543 MIR758 MIR1185-1 MIR487B SNORD114-22 SNORD114-23 SNORD114-21 SNORD114-26 SNORD114-27
SNORD114-24 SNORD114-25 SNORD114-28 SNORD114-29 MIR299 MIR433 MIR432 MIR431 SNORD113-9 SNORD113-4 SNORD113-5 SNORD113-6 SNORD113-7 RTL1 MIR329-2 MIR329-1 SNORD114-8 MIR127 SNORD114-9 SNORD114-3 SNORD114-2 SNORD114-7 SNORD114-19 SNORD114-18 SNORD114-13
SNORD114-12 SNORD114-11 SNORD114-10 SNORD114-17 SNORD114-16 SNORD114-15 MIR770 MEG3 MIR409 MIR485 MIR154 MIR134 MIR410 MIR668 MIR369 MIR541 MIR412 MIR496 MIR382 MIR323B MIR656 MIR655 MEG9 MIR487A MIR377
SERPINA3 SERPINA4 SERPINA5 SERPINA13P SETD3 DICER1-AS1 CCDC85C CCNK DIP2A WDR43 CDC27 KRT26 KRT25 KRT27 KRTAP10-10 STH ITGB3 NRDE2 SERPINA6 PPP4R4 SERPINA10 IFI27L2 IFI27 IFI27L1 DDX24
OTUB2 MMD TOM1L1 COX11 FAM181A FAM181A-AS1 CCDC197 ASB2 PAPOLA CLMN PCTP TSPOAP1-AS1 CATSPERB AK7 TRIP11 TBKBP1 HHIPL1 SERPINA11 CIDEA PPP4R3A HLF PSG6 LRRC37A3 CRHR1 TBX21
SERPINA1 STXBP4 TMEM100 FBLN5 HSF5 RNF43 TC2N SEPTIN4 MTMR4 CEP76 PTPN2 PSMG2 GJD3 C18orf61 CEP192 SEH1L SERPINA12 KRT24 NPEPPS KPNB1 DDX52 AFG3L2 PRELID3A NME2 NME1-NME2
NME1 TUBB6 GPR68 EML1 PLEKHM1 CYP46A1 UNC79 SPIRE1 KIF2B CAGE1 MIR548AV KRT34 CCDC88C LINC02089 SERPINA9 KRT222 EXOC2 PSG1 LINC00910 KRTAP4-8 NAPG RPS6KA5 SP6 SCRN2 LRRC46
MRPL10 OSBPL7 APCDD1 MPPE1 DGLUCY SNORA11B ROBO1 SOCS7 LASP1NB CHMP1B TXNDC2 VAPA RAPGEF2 TEX14 RAD51C CDC6 RARA CDC42EP4 CPSF4L MTNAP1 RAB31 LRRC37A11P ACTR3BP2 IMPA2 LOC440434
LINC00642 TNS4 TOP2A PRR29 GPR179 MRPL45 MAP2K6 FAM133DP ICAM2 MIR4726 SPMAP1 MIR4727 SNORA21 RPL23 LASP1 LOC100129345 EPOP FBXO47 MIR4734 LOC100131347 UTP18 ERN1 MIR1203 SNX11 PIEZO2
COG1 MIR3976HG MIR3976 SSTR2 VCF1 HNF1B GH2 TCAM1P CSH2 LOC729683 LIMD2 STRADA GH1 PPP4R1 TMEM200C CD79B TWSG1 CSH1 RALBP1 MBTD1 LDLRAD4 SMG8 APOH CCR7 IGFBP4
SCN4A TSPEAR PNPO PRR15L CDK5RAP3 SP2 MIR152 COPZ2 WIPF2 MSL1 RAPGEFL1 NR1D1 AMZ2P1 GNA13 SMARCE1 FARS2 PCGF2 CWC25 PIP4K2B CISD3 PSMB3 MGC16275 MIR4524B MIR4524A ABCA6
RPL38 GNAL PLCD3 MLLT6 PLEKHM1P1 PPM1E LINC00526 LINC00667 AKAIN1 ZBTB14 EPB41L3 POTED FTSJ3 PSMC5 CCDC47 CSHL1 DDX42 SMARCD2 TACO1 CD300C MIR4729 YPEL2 GDPD1 MIR301A PRR11
MIR454 SKA2 FAM20A CD300E ABCA9 ABCA10 MAPT LRRC30 PSMD12 LOC400620 TTC7B PRKAR1A MIR635 WIPI1 CBX1 NFE2L1 SLC16A6 ABCA8 ARSG CASC3 GPRC5C NDUFV2 CD300A RGS9 KIF19
GPR142 BTBD17 CD300LB ANKRD12 UMODL1 DNAI2 ARHGAP23 CA4 LAMA1 TTYH2 SRCIN1 LINC00668 SNORD104 SNORA50C AXIN2 FDXR HID1 OTOP3 OTOP2 MIR634 DDAH1 ABCA5 LOC440461 MAP3K3 SOX9
PTRH2 DHX40 CDR2L ATP5PD MRPL58 RNPC3 SCARNA16 SNHG20 CD300LD-AS1 CD300LD MIR4316 HELZ LOC100507351 LINC01387 TRIM47 TRIM65 MRPL38 UNC13D WBP2 OR2T29 KCNH6 CYB561 ACE ACSF2 RSAD1
CHAD JPT1 CACNA1G-AS1 EPN3 MYCBPAP SPATA20 MIR4317 SCARNA20 ARL5C ZNF431 GRIN2C USH1G ARHGAP27P1 MILR1 NAT9 SLC38A12

Low copy number (1126):
ITGAE RAB6C MTUS1 RAB6C-AS1 HS3ST3A1 ATP11A POP1 MIR4471 ERICH5 RNF19A PABPC1 SNX31 AZIN1 MIR548A3 ATP6V1C1 YWHAZ ZNF706 NACA4P OTOA MIR5680 RRM2B SLEAR UBR5 KLF10 MTDH
ENY2 EBAG9 TMEM74 TRHR NUDCD1 PIP4P2 MIR4661 SLC26A7 LAPTM4B RIPK2 DPH1 OVCA2 MIR212 MIR132 HIC1 CLUH SNORD91B SNORD91A TSR1 SRR MNT SERPINF2 MIR22HG TLCD2 WDR81
MIR22 METTL16 OR1G1 OR1A2 OR1D2 OR1A1 OR3A1 OR3A2 RPL30 SNORA72 LOC727924 OR1E2 OR1E1 OR3A3 ASPA SPATA22 TRPV3 CALB1 DECR1 NBN UBE2W STAU2-AS1 TMEM70 ELOC RPL7
RDH10 LOC100130301 GDAP1 ZFHX4-AS1 FLJ39080 C8orf88 MIR2052 PI15 HNF4G RMDN1 CA1 E2F5 ATP6V0D2 RBIS CA13 CA3 CA2 DCAF4L2 LRRCC1 CLXN SNAI2 MIR5708 PSKH2 MRPS28 PAFAH1B1
TPD52 OSR2 KCNS2 COX6C PEX2 TMEM64 SNX16 FABP5 CHMP4C SLC10A5 ZFAND1 IMPA1 PMP2 FABP12 FABP4 FABP9 DCAF13 LY96 IL7 PKIA WWP1 P2RX5 P2RX5-TAX1BP3 EMC6 TAX1BP3
HASPIN ANKRD46 KCNV1 TFDP1 RIDA RPA1 POLQ BATF LMO3 FBXO43 POLR2K NXNL2 PKHD1L1 NECAB1 OTUD6B LRRC69 BHLHA9 TRARG1 SCARF1 PRPF8 RILP MYO1C PITPNA-AS1 INPP5K MIR1253
SLC25A32 OSGIN2 OR1D4 SHPK PPDPFL HEY1 MYBBP1A GGT6 SPNS2 TERF1 MIR5681A MIR5681B CPNE3 LOC100287846 NIPAL2 ZBTB10 REXO1L1P RGS22 ODF1 CRK PIMREG AIPL1 ALOX15P1 C17orf100 MIR4520-1
MIR4520-2 SLC13A5 KIAA0753 TXNDC17 MED31 MIS12 DERL2 LOC728392 ATP2A3 P2RX1 CAMKK1 RPAIN C1QBP RABEP1 MRM3 ZNF704 LINC00293 ZC2HC1A CNGB3 RTN4RL1 VMO1 PSMB6 PLD2 C17orf107 GLTPD2
MINK1 CHRNE TM4SF5 ENO3 INCA1 CAMTA2 GP1BA PFN1 RNF167 SLC25A11 SPAG7 SLC52A1 KIF1C ZNF594 USP6 ZNF232 RHOU FILIP1 TNFRSF13B DCSTAMP TSPYL5 ABRA MTERF3 LOC100500773 MIR875
MIR599 SPAG1 CFAP418 MIR3151 BAALC-AS2 CIBAR1 RBM12B-AS1 RBM12B TMEM67 PDP1 MIR378D2 GEM PLEKHF2 EMC2 MIR548AO SYBU PLSCR3 ACADVL MIR324 BACC1 BCL6B MIR497 RNASEK MIR195 SLC16A11
SLC16A13 ALOX12 LOC100506713 RNASEK-C17orf49 MIR497HG CLEC10A ELP5 PHF23 DVL2 CTDNEP1 GABARAP CLDN7 SLC2A4 SLC43A2 ASGR1 ASGR2 NLGN2 TMEM256-PLSCR3 TMEM256 YBX2 SERPINF1 CTHRC1 TNK1 GPS2 EIF5A
NEURL4 ACAP1 UQCRB OR1D5 DOCK8 TMEM95 ALKAL1 OR3A4P MSC TRAM1 SMG6 STMN2 DBIL5P GEMIN4 TLCD3A GLOD4 CRISPLD1 MATN2 SOX17 JPH1 YWHAE SGSM2 RB1CC1 XAF1 LOC392232
ANGPT1 ZFHX4 FLJ46284 LINC02906 PITPNM3 MYBL1 VXN SNHG6 SNORD87 C8orf44 VCPIP1 FKSG29 MIR623 CTNS COPS5 TCF24 CSPP1 ZMYND15 MED11 CXCL16 ARRB2 DOCK9 LRP12 BAALC-AS1 NDUFAF6
TP53INP1 INTS8 FSBP CCNE2 LINC01298 LOC286189 GOLGA6L9 TNFSF13 RPS17 DLG4 TNFSF12 TNFSF12-TNFSF13 SLC35G6 POLR2A ALOX12P2 CHRNB1 ZBTB4 SPEM2 SPEM1 TMEM102 FGF11 DPY19L4 SMYD4 MIR548D1 MIR548AA1
CIBAR1-DT PRDM14 KCTD11 NPBWR1 LIAT1 PCMTD1 LOC100288748 LOC100132891 LINC00534 TRPA1 SBSPON RP1 TCEA1 MRPL15 LYPLA1 ATP6V1H RPL29P2 BAALC SLC25A35 ARHGEF15 RANGRF RNF222 RPL26 LOC100128288 KRABD2
VAMP2 TMEM107 BORCS6 MIR4521 UBAC2-AS1 FBXO39 CNTROB NCBP3 TRAPPC1 NUP88 KCNAB3 SCARNA21 CHD3 LOC284023 TMEM88 KDM6B NAA38 CYB5D1 MFSD6L ADHFE1 RRS1-DT RRS1 TRIM55 SPDYE4 LINC00967
CRH CCDC42 NDEL1 MIR124-2 MIR124-2HG LOC401463 BHLHE22 SBF1P1 TRIQK SULF1 MIR2053 PELP1 GPR183 GPR18 MYH10 ANKFY1 PTTG3P RUNX1T1 EFNB3 LINC01289 PLD6 COPS3 PPP1R42 CDH17 SGK3
C8orf44-SGK3 SLCO5A1 ESRP1 MIR3150B MIR3150A SCIMP MOS RPS20 SNORD54 TEKT1 FZD6 LOC286190 LACTB2 ZFP3 RFLNB RSPO2 PYCR3 TMEM68 RGS20 TGS1 MIEF2 SMCR8 LLGL1 FLII ALKBH5
SDC2 SLC7A13 HES7 PFAS ALOX12B MIR4314 PER1 AURKB GUCY2D NLRP1 ALOXE3 LINC00251 PIK3R5 LINC01299 PIK3R6 ARMC1 CYP7B1 EVPLL ELAC2 MED9 RASD1 MCMDC2 SNORD10 SNORA67 SNORA48
EIF4A1 SENP3-EIF4A1 SENP3 WRAP53 STK3 FLCN SPIDR UBE2G1 ARFGEF1 PTDSS1 WSCD1 NKAIN3 GGH TTPA YTHDF3 RAD54B EIF3E MMP16 LOC100130950 PLAG1 CHCHD7 LINC00968 SDR16C5 TBC1D28 UBAC2
MPRIP LOC284009 STAU2 GCNT1 DNAJC24 SMTNL2 CFAP52 ZFPM2 TIMM22 SHMT1 TOP3A MGC12916 MIR33B ATPAF2 CDRT15 SREBF1 SMCR5 TOM1L2 PDE7A MTFR1 SCO1 MAGOH2P ADPRM MYH3 LINC00324
CTC1 ALOX15B SLC47A1 CYB5D2 LPGAT1 DNAJC5B ZNF286B FOXO3B SACK1G CPQ TVP23B FBXW10 SLC15A1 MPDU1 CD68 ZFAND4 GDF6 C8orf34 LOC286177 LINC00588 CYP7A1 UBXN2B BPNT2 PENK PITPNA
NCOA2 CDRT15P1 COX10 DOC2B ALDH3A2 MIR548H4 MYH1 OPRK1 DRG2 B9D1 RNF112 MIR1180 MFAP4 MAPK7 DRC3 EPN2-IT1 XKR9 TMEM220 GLP2R PIRT TMEM238L ZZEF1 TRIM16L ASPH MIR4470
LINC00670 NSMAF SDCBP TOX DPYS ABR LOC100507651 MIR4731 COX10-DT DHX33 MIR1288 UBB CENPV ZNF287 ZNF624 PIGL SNORD65 TRPV2 SNORD49B SNORD49A SNHG29 KRT17P5 MYH4 MIR2681 SLC5A10
MYO15A KCNJ12 KCNJ18 MIR3183 LOC100505718 EPN2-AS1 GID4 KRT16P3 ZNF365 METTL21C MIR548AS BIVM-ERCC5 ERCC5 TEX30 PRPSAP2 MYOCD SOX15 NT5M PREX2 RALYL DNAH2 CCDC144CP CDRT15L2 AKAP10 SLC47A2
LILRA3 CCDC144NL DHRS7B FAM106C TRPV1 LRRC75A ST18 PCCA-AS1 GOLGA6L6 GOLGA8CP MEIS3P1 MIR4705 MYH2 LRTM3 MIR4306 ZSWIM7 ADORA2B SCHIP1 CA8 LINC00460 NCOR1 MCF2L-AS1 HS3ST3B1 LOC100130298 CCDC144A
CDRT7 METTL21EP CDRT4 BIVM POGLUT2 TPP2 MTRNR2L1 FLJ36000 FAM27E5 STK24 MGAT4C TBC1D26 CDRT15P2 SUGT1 HNRNPA1L2 CHEK2P2 MYH13 XKR4 VPS13B PMP22 UTP14C ALG11 MRPS31P5 NEK3 NEK5
CCDC70 F10 F7 DHRS12 MIR4703 TMTC4 DLEU7-AS1 RNASEH2B-AS1 DHRS7C FGF14-AS2 OXGR1 EPN2 LINC00359 TTC19 RAP2A MYH8 NBEAP1 SPNS3 SLC10A2 LIG4 PAG1 MYO16-AS1 ARGLU1-DT IRS2 TVP23C
LYN EFNB2 ZIC5 ZIC2 SIAH3 RAB2A IPO5 ARGLU1 ULK2 THSD1 MIR759 CNMD LOC646214 PCDH8 DNAJC3 FARP1 NATD1 VPS36 LINC01193 CKAP2 TEKT3 PROZ LAMP1 CUL4A VPS53
WDFY2 ADPRHL1 CYTOR RNASEH2B STX8 RCVRN SUCLA2 FGF14-IT1 NUDT15 MED4-AS1 MED4 CBY2 LINC02693 MBNL2 CTAGE10P ABHD13 SPRYD7 MIR3613 KCNRG TRIM13 TM9SF2 MIR16-1 MLNR LINC00443 CNBD1
MSRA SAT2 LINC00563 CHD7 RUBCNL HERC2P3 ZC3H13 CPB2 CPB2-AS1 SWINGN LINC00552 ING1 GAS6-DT CDC16 UPF3A ITM2B TMEM11 FAM124A SERPINE3 MIR5693 KCNB2 LGALS9B PCID2 NAXD GRTP1
DCUN1D2 ATP7B TNFSF13B RAI1 SOX1 EBPL ARL11 USP43 OLFM4 DLEU7 PHF11 SETDB2 MIR15A ITGB1 CDADC1 PRECSIT ANKRD10 FXR2 SHBG CXADRP2 GRK1 DZIP1 ATP4B GAS6-AS1 GAS6
TUBGCP3 INTS6 CARS2 COL4A2-AS1 UGGT2 TEX29 PXDNL FBXW10B CFAP418-AS1 FZD8 MIR4683 KPNA3 ST13P4 LINC00343 RNF113B DLEU2 CD163L1 DLEU1 NTN1 SPECC1 ATP1B2 ZEB1-AS1 ARHGAP44 LCP1 GJD4
GRHL2 TMEM255B GPR139 CHAMP1 SPACA7 SDK1 TMEM272 CPA6 GGACT KRT16P2 PTCHD3P1 LYZL1 LINC00837 MTPAP MIR3170 CREM LINC00838 ARHGAP12 ATP11AUN KIF5B IQCJ-SCHIP1 RASA3 MIR744 CUL2 RAP1GAP2
MASTL RNU6-66P ACBD5 LRRC37A6P FAM110B ALDH3A1 WAC-AS1 ESD CYSLTR2 PCCA RNU6-64P SLC9D1 BAMBI MIR1297 CCDC7 MAP3K8 LYZL2 ITGBL1 ZNF18 JCAD DNAH9 FNDC3A RAB18 ODAD2 TVP23C-CDRT4
YME1L1 PCDH17 MAP2K3 WAC LOC653486 LOC100506388 MYCBP2-AS1 LOC339166 HS6ST3 RCBTB1 DCT EPC1 RB1-DT LINC00462 MKX CCNY PTCHD3 ACOD1 MIR5007 GFUS RBM26 FBXL3 RBM26-AS1 POU4F1 BTF3P11
DIAPH3-AS2 ARL5B ZEB1 TGDS FAM238B FAM238A ANKRD26 MIR604 MIR938 HTR2A NRP1 MIR3665 PCDH20 MIR3169 GPR158-AS1 SUV39H2 NEBL-AS1 CLN5 LINC00331 OBI1 KCTD12 LRCH1 MIR18A MIR92A1 MIR17
MIR20A MIR19A MIR17HG MIR19B1 MIR4675 MIR1915 MIR1915HG SKIDA1 CLVS1 PDSS1 NEBL SOX21 GPR180 ST8SIA6-AS1 HACD1 GPC6-AS2 RPP38 RPP38-DT PPIAP30 ACBD7 OLAH DCLRE1C MEIG1 COMMD3 SPAG6
LOC100499489 COMMD3-BMI1 BMI1 LOC100130992 EBLN1 CAB39L SLAIN1 THNSL1 CDNF NDFIP2-AS1 LMO7DN ALOX15 LINC00379 LINC00410 SCEL C1QL3 DIAPH3-AS1 OTUD1 C10orf67 PTF1A LINC00446 SLC39A12-AS1 ST8SIA6 ARHGEF7 MINDY3
TRDMT1 NMT2 GPC5-AS1 RAB20 SPRY2 UCHL3 APBB1IP PRPF18 OPTN COMMD6 SLITRK6 GAD2 DNAJC1 ZNF286A LINC00433 ENKUR LOC283070 SLITRK5 MIR4500 HSPA14 NDFIP2 SLITRK1 GUCY1B2 NSUN6 MLLT10
LINC00558 MIR1265 DIS3 VIM PCDH9-AS3 FAM171A1 MYO3A RHD OR7E156P PHYH MCM10 SEPHS1 BEND7 UCMA LINC00351 MIR603 MYCBP2 BORA SEC61A2 DHTKD1 RIMS2 MIR622 NF1P2 MSRB2 NUDT5
MZT1 MIR4500HG PRR20A PRR20B PRR20C PRR20D PRR20E ATXN8OS LINC00353 LINC00347 LINC00381 CTAGE11P ABI1 ADAMTS9 KLF5 PIBF1 PRTFDC1 MIR4480 UPF2 TDRD3 LINC00550 RNU6-69P PCDH9-AS2 LINC00348 MAP2K4
ARHGAP21 KCNQ3 RCBTB2 TBC1D4 CALML3 TUBAL3 NET1 UCN3 CALML5 PRKCQ-AS1 PRKCQ RNU6-53P CDC123 LINC00559 SFTA1P LINC00710 CELF2-AS2 DACH1 AKR1C8 ANKRD16 IL15RA PROSER2-AS1 ECHDC3 PEMT NRG1-IT3
ITIH2 KIN ATP5F1C PPP2CB UBXN8 GRAP GSR RBPMS-AS1 AKR1C1 FBH1 GDI2 TASOR2 PROSER2 PDPR EDNRB CSMD3 MIR3148 SARAF DAOA ITIH5 MBOAT4 FGF14 AKR1C2 CLYBL LINC00589
USP6NL MIR3155B MIR3155A ITGA8 TEX15 GATA3-AS1 LOC399715 NALCN-AS1 RBPMS SFMBT2 TAF3 PURG CLDN10-AS1 MYLK2 TPX2 MANCR LINC00705 LEPROTL1 DAOA-AS1 LINC02209 COL4A1 DCTN6 DUSP4 EXTL3 MIR4288
INTS9
